gga-miR-301a-3p
Gallus gallus, miRDB v6.0

Method: targets predicted by MirTarget, scored from 50 to 100; a score above 80 is most likely real

Predicted targets, score 80 to 90 (180):
AADACL4B ACBD3 ADAM12 AFF1 AGO4 AKIRIN2 ANKIB1 APCDD1 AR ARHGAP1 ARID4B ASXL2 ATE1 ATRN BDP1 CACUL1 CCDC6 CD2AP CHMP2A CLCN3 CLIC2 CMPK1 CNOT6 CNOT7 CNTNAP4
CREB5 DAAM1 DAB2 DCP2 DGKE DLC1 DLG5 DYNC1LI2 EAF2 ELK3 EOGT ERBIN FAM174B FBXO28 FOXF2 FOXO1 FRZB FUT9 FZD6 GALNT12 GMFB GPAM GPD1L GPR12 GPR27
GRIN2A HBP1 HDAC11 HDAC7 HHIP HHLA2 HIVEP2 HMBS HOOK3 HOXA1 HS3ST4 HS3ST5 HSPA12A IGSF3 KIF13A KLF13 KLHL11 KLHL17 KMT5B L3MBTL3 LMF1 LOC101752260 LOC421792 LOC428824 LOC769510
LRRC57 MAP3K9 MB21D2 MCTP1 MIDEAS MTUS1 MYO9B MYT1 NAA50 NABP1 NAT8L NAV2 NCKAP5 NFASC NOX4 NPTN NPY5R NRCAM OSBPL10 PCGF5 PCGF6 PDPR PGM2L1 PHF12 PHF14
PHF20 PHF3 PLCH2 PPIF PPIL4 PRDM16 PRR14L PSMA3 PURG PXK RAB12 RAB14 RAB22A RALBP1 RASEF RASGRF2 RASSF3 RBBP8 RELCH RFXAP RNPEPL1 RPS6KA5 RTN1 RUFY2 RXFP1
SALL3 SBNO1 SCAPER SCML4 SCNN1D SELENOO SEPTIN6 SFT2D2 SH3BP5 SIX5 SLC15A1 SLC1A2 SLC30A10 SLC47A1 SMOC1 SNAP47 SNPH STAM STC1 STIL STON2 SYT14 TAF5L TBXAS1 TENM1
TESK2 TFCP2L1 TGFBR1 TGFBRAP1 THSD7A TLN2 TNPO1 TNRC6C TRIM2 TUBB2A UBE2D2 UBR2 UBXN2B UHRF1BP1L UHRF2 ULK1 VEGFRKDRL VPS37A VPS37B WBP2NL WDR47 XKR6 XYLT1 ZBTB20 ZBTB7C
ZFYVE26 ZMAT3 ZNF367 ZNF804B ZNF839

Predicted targets, score 90 to 100 (162):
ABHD3, ABRAXAS2, ACAA1, ACSL1, ADAMTS20, AGO1, ANO5, APPL1, ARAP2, ARHGAP12, ATG16L2, ATL1, ATP12A, ATVR1, BMPR2, BMT2, BTG1, C1orf53, CADM2, CCDC126, CCNY, CDKL5, CEP170, CEP55, CHIC1,
CHST1, CLCN5, CLOCK, COBLL1, CPA6, CPAMD8, CPEB1, CPEB3, CSMD1, DDHD2, DDX6, DENND10, DGKQ, DLL1, DNAJB6, DNAL1, DNM3, EGLN3, ENTPD2L, EPC2, EPS15, ERP44, FBXO48, FOXRED2, G3BP2,
GAREM1, GAS7, GPR137C, GRTP1, HCFC2, HOXB1, HPRT1, INSIG1, IRF1, ITGA4, ITPR1, JADE2, KATNBL1, KBTBD8, KCNS2, KLF7, LCLAT1, LDLRAD4, LMTK2, LNPEP, LONRF1, LONRF3, LPIN2, LRCH2, LRIG1,
LRP8, MAML1, MAT2B, MBNL1, MBNL3, MCF2, MDM4, MEMO1, MET, MFAP3L, MFSD6, MYBL1, NBEAL1, NOL4, NOM1, NRK, NT5C1A, PAN3, PDCD1LG2, PDP1, PHAF1, PIK3CB, PIK3R3, PM20D1, PODXL2,
PPARG, PRKAA2, PTPRG, RAB33B, RASGEF1C, RASSF2, RBM25, RFX7, RGL1, RNF216, RNF26, RNF38, RPS6KA2, RRAGD, RUNX3, SAR1B, SBF2, SCUBE3, SH3D19, SH3GLB2, SKIDA1, SLAIN1, SLC25A24, SLC44A1, SLC6A6,
SLMAP, SMARCD2, SMOC2, SMURF2, SNX2, SOCS5, SOS2, SPOCK1, SRPK2, ST18, STK17B, SYBU, SYT11, TBC1D8, TBL1XR1, TBX22, TLCD3A, TMEM168, TMEM170B, TSHZ1, TTYH3, UBE2D1, UBL3, UBXN2A, ULK2,
USP33, USP6, UVRAG, VGLL4, VIPR1, WDFY3, WDR20, ZBTB18, ZEB2, ZFP91, ZFYVE9, ZHX3

Transcript models since retired from RefSeq, score 80 or more (180):
XM_015276890 XM_015283974 XM_015275131 XM_015293097 XM_015277475 XM_015283972 XM_015293019 XM_003641125 XM_015284942 XM_015285288 XM_015289356 XM_015286384 XM_015278249 XM_015290134 XM_015296440 XM_415120 XM_015285719 XM_015290373 XM_015276780 XM_015302302 XM_015285386 XM_015296268 XM_420549 XM_015284133 XM_015287771
XM_414420 XM_015293258 XM_015282737 XM_015283465 XM_015290127 XM_015282608 XM_015275614 XM_015273066 XM_015284849 XM_015284134 XM_015284606 XM_015284853 XM_015292933 XM_015284975 XM_015276909 XM_004949389 XM_015293028 XM_015295215 XM_015273064 XM_015282932 XM_015276891 XM_015293020 XM_015292626 XM_015284132 XM_004940455
XM_015294493 XM_015282118 XM_015289358 XM_015290133 XM_015285164 XM_015289948 XM_015293032 XM_015293025 XM_015293027 XM_015284847 XM_015289935 XM_015293039 XM_015289467 XM_015297054 XM_015280480 XM_015291367 XM_015288839 XM_015284850 XM_015290131 XM_015296276 XM_015287240 XM_015276892 XM_015293030 XM_004935338 XM_015276908
XM_015278741 XM_015298628 XM_015293022 XM_015284135 XM_416334 XM_015282931 XM_015278664 XM_015278762 XM_015283967 XM_004949394 XM_015283976 XM_015285289 XM_015293018 XM_015297051 XM_015278755 XM_015284848 XM_015297420 XM_004946741 XM_015289564 XM_015281142 XM_015294536 XM_015276910 XM_015299096 XM_015291427 XM_015286383
XM_015283971 XM_015285685 XM_015278246 XM_015296272 XM_015278253 XM_015283854 XM_015275613 XM_015278248 XM_015284136 XM_015283977 XM_004941098 XM_015276888 XM_015293023 XM_015296442 XM_015290132 XM_015280040 XM_015276666 XM_015294532 XM_015292936 XM_015294779 XM_004939091 XM_015293026 XM_015278744 XM_015292931 XM_015295220
XM_015297052 XM_015278750 XM_015283860 XM_015296441 XM_015293035 XM_004937931 XM_015293057 XM_015293036 XM_015278701 XM_004935478 XM_004945538 XM_015278532 XM_015278533 XM_004941591 XM_015278247 XM_015298004 XM_015282378 XM_004943633 XM_015292024 XM_015287238 XM_015286890 XM_015284851 XM_015283857 XM_015281320 XM_015285272
XM_015278255 XM_015289608 XM_422601 XM_015281230 XM_015288398 XM_004936967 XM_015287341 XM_015276889 XM_015281140 XM_015293037 XM_015283970 XM_015288854 XM_015291426 XM_015293038 XM_003642123 XM_015282121 XM_015283859 XM_015283973 XM_015293033 XM_015282122 XM_015283975 XM_015278254 XM_015296273 XM_015296438 XM_015289934
XM_015278245 XM_015293034 XM_015284974 XM_015293090 XM_015276893
